Gene list: SELE
Species: Homo sapiens
Database: Harmonizome dataset Pathway Commons Protein-Protein Interactions
Description: selectin E. The protein encoded by this gene is found in cytokine-stimulated endothelial cells and is thought to be responsible for the accumulation of blood leukocytes at sites of inflammation by mediating the adhesion of cells to the vascular lining. It exhibits structural features such as the presence of lectin- and EGF-like domains followed by short consensus repeat (SCR) domains that contain 6 conserved cysteine residues. These proteins are part of the selectin family of cell adhesion molecules. Adhesion molecules participate in the interaction between leukocytes and the endothelium and appear to be involved in the pathogenesis of atherosclerosis. [provided by RefSeq, Jul 2008] (NCBI Entrez Gene Database, 6401)
Link: http://www.ncbi.nlm.nih.gov/gene/6401
Set type: interacting protein
Association: protein-protein associations from low-throughput or high-throughput protein-protein interaction data
Measurement: association by data aggregation

Genes (17):
- ACTN2 (actinin alpha 2)
- CD44 (CD44 molecule (IN blood group))
- CEACAM5 (CEA cell adhesion molecule 5)
- FLNA (filamin A)
- GLG1 (golgi glycoprotein 1)
- LGALS3BP (galectin 3 binding protein)
- MCAM (melanoma cell adhesion molecule)
- PLCG1 (phospholipase C gamma 1)
- PODXL (podocalyxin like)
- PTK2 (protein tyrosine kinase 2)
- PTPN11 (protein tyrosine phosphatase non-receptor type 11)
- PXN (paxillin)
- SELL (selectin L)
- SELPLG (selectin P ligand)
- SERPING1 (serpin family G member 1)
- TLN1 (talin 1)
- VCL (vinculin)
